# MFSD1

Organism: Homo sapiens
Source: miEAA, miRTarBase mature

microRNAs (2):
- hsa-miR-92a-3p
- hsa-miR-124-3p
